Organism: Homo sapiens
Source: DisGeNET, all sources
Class: Pathologic Function

Score 0.3 or more (12):
FGA MTHFR CAT EPO KLKB1 PLAT PLAU TBXA2R THBD XDH MERTK DAB2IP

Score 0.1 to 0.3 (73):
CCN2 CX3CR1 EDN1 FGB FGG HP MMP2 MMP9 NOS3 CCL2 CX3CL1 TBXAS1 VCAM1 F5 F13A1 ABO ACVRL1 AKT1 FAS SERPINC1 C4A CBS CCR1 CD55 ENG
F2 GDF2 GNAQ HABP2 HLA-B IL10 IL12A JAK2 KCNJ5 SMAD4 MEFV MPL MT-CO1 MT-CO2 MT-CO3 MT-ND1 MT-ND4 MT-ND5 MT-ND6 MT-TF MT-TH MT-TL1 MT-TQ MT-TS1 MT-TS2
MT-TW PIGA PLP1 PROC PROS1 PTEN STAT4 TLR4 KLRC4 COX7A2L PROCR TSPAN15 ERAP1 TET2 AGGF1 SLC44A2 SELENON FUNDC2 TRIM8 IL23R F11-AS1 UBAC2 IL12A-AS1

Score below 0.1, mostly text-mined (8):
- CPB2 (carboxypeptidase B2)
- NPPB (natriuretic peptide B)
- ALB (albumin)
- CRP (C-reactive protein)
- HGF (hepatocyte growth factor)
- SERPINF2 (serpin family F member 2)
- TNNI3 (troponin I3, cardiac type)
- P2RY12 (purinergic receptor P2Y12)

Disease: Pulmonary Embolism
UMLS: C0034065
